Periventricular Nodular Heterotopia 5
Rattus norvegicus, Rat Genome Database disease ontology annotations

Identifier: DOID:9004420
Synonyms: CHROMOSOME 5q14.3 DELETION SYNDROME, DISTAL; Periventricular Heterotopia associated with Chromosome 5q Deletion; PVNH5
Parent terms: is a periventricular nodular heterotopia
Evidence codes: ISO sequence orthology

Genes annotated directly (1):
- Map1b (microtubule-associated protein 1B): ISO from ClinVar PMID:25741868
